male reproductive organ cancer
Homo sapiens, Harmonizome dataset GWASdb SNP-Disease Associations

A reproductive organ cancer that is manifested in the male genital system. This includes organs such as the penis and scrotum. (Human Disease Ontology, DOID_3856)

Link: http://jjwanglab.org/gwasdb/gwasdb2/gwasdb2/go_trait/DOID:3856
Set type: disease
Association: gene-disease associations by manual GWAS curation
Measurement: genetic association by data aggregation from genome-wide association and other genetic association studies

Genes (591):
KITLG, KLK3, TERT, DMRT1, CLPTM1L, MSMB, ATF7IP, BAK1, ITGA6, KLKP1, SLC45A3, HNF1B, MAD1L1, RGS17, ZNF652, ZGPAT, PDLIM5, FERMT2, SIDT1, AFM, LINC00336, RFX6, THADA, ITPR3, MLPH,
RFWD3, CACNA2D3, CELSR1, MDM4, CALCR, MALRD1, SLC51A, CSMD1, CLPB, ZFAND4, CNTNAP2, SGCD, GRM7, EBF2, SMAD6, PCDH9, KLHL32, APP, TRAPPC9, PTPRJ, CPS1, EYS, CENPE, SHROOM2, PRKG1,
EEFSEC, FRMD5, SUPT3H, EGFR, MAP2, ARFGEF1, RYR2, MDGA2, GALNT1, MAGI1, SHLD1, AIG1, TRIM8, SLC22A3, DAB1, CDH13, ADAMTSL3, ELMO1, ZNF385D, TPK1, BMPR1B, CHST11, NRXN3, CYP2C8, CHD9,
PXDNL, ERBB4, ANKFN1, CADM1, MCM3AP, LMTK2, SPMIP2, FRMD4A, USP45, PAX2, SLX9, SDHAF3, DEUP1, ALPK3, RPS6KA2, FGF12, PTPRD, AOX2P, NRG3, LHPP, GRIN2B, KCNJ3, LPA, PRR16, LINC00540,
SOX5, DCLK1, ARMC8, MEMO1, LINC00578, PTPRM, SRD5A3, C6orf89, ESRRG, FBLN1, EIF3E, TFEC, SEZ6L, LDB2, NGEF, COL13A1, ASS1, PARD3B, PPM1E, TBC1D22A, SLC8A1, LIMCH1, GBA3, MACROD1, KIF13B,
KIAA1217, DOP1A, FARP2, NOTCH4, ABCC11, CADM2, SCHIP1, HS3ST4, SERPINB11, GARIN1B, UMODL1, SORCS1, LOC339862, AKNAD1, PCDH15, ARMC2, EHBP1, WHRN, ATP6V1E1, UBE2W, NTM, GLIS3, KCNB1, ASTN2, ELOVL6,
TMEM132D, LUZP2, LOC728755, LAMA2, IQCJ, SBF2, ASPA, ANKS1B, FAT4, SLIT1, KMO, CSPP1, IRAK3, ENTREP2, SNAP25, PELP1, CTIF, CFAP299, LINC01621, ERC2, PADI3, FGF6, MAN2B2, CD38, ATXN1,
SCN3A, SLC9A9, CNTN5, SRGAP1, FRMD6, SAMD3, FAM111B, RELN, KLK2, ARHGAP15, FAM163A, PDZRN3, SEMA3E, DCAF4, TOX, KIF16B, SGK1, SNCA, MICOS10-NBL1, NUP160, CFAP61, MACROD2, TMEM165, SPTBN1, CCDC174,
NXPH1, LRP5L, GALNTL6, CLIC5, NKAIN3, HPGDS, TRMT9B, LYN, CLOCK, OSBPL1A, SCUBE1, ABCC5, ITGB2, RBFOX1, PRKCB, PITX1, ZBTB38, KCNN3, UCK2, NBEA, MAGED1, KCNMA1, GRHL1, CCHCR1, SLC25A44,
FGF10, ITGA4, FSHR, PRDM14, MICAL3, FOXP4, LDAH, CEP152, VWDE, KLK15, ANKRD44, HARS1, IK, GNA12, CTBP2, CTNNBL1, GLB1, SRA1, RBFOX3, TTC7A, TNRC6B, PLCL1, TEX14, NBAS, BOLL,
PTGFRN, PCDHA4, UPF2, MOB3B, CRACD, AKAP6, PCDHA7, PCDHGA2, CLDN11, PDE3A, FLJ45872, PCDH11X, IFNLR1, DNAH12, BAIAP2L1, RNASE9, ZNF385B, ZRANB1, ADD2, AKAP9, COQ10B, CTDSPL, LRP1B, TSEN2, EVC,
HLA-F-AS1, ANK2, JAZF1, APBB3, CDK14, RFTN2, PCDHGA1, LOC63930, PKHD1, HAPLN1, FLVCR2, PCDHA6, PCDHA1, LPP, TMTC2, TNC, RMDN2, ABLIM1, AOPEP, ZNF280B, ACOXL, CCDC178, ANXA13, RARS1, DMC1,
EPHA10, LIPG, SPATA16, CELA2A, GLI2, KIF13A, FAM124A, ZHX3, BIK, CNNM3, FARP1, LILRB4, ADGRF2P, GTPBP1, PLEKHA7, FYCO1, ARHGAP35, PCDHA2, DTNB, PDE1A, WWOX, AKAP13, TOP1, ZC3HAV1, CNTN4,
IL16, TRMT2A, SF3B1, IL7R, GALNT10, HSP90AA6P, POFUT3, GIMAP8, ATG14, RYR1, PALS1, DGKB, PPP2R2B, SMYD3, NLGN1, LOC339975, METTL2A, SPINT1, MAP3K21, NTNG1, CHN2, GPR149, BSG, DERA, SUN2,
SLC26A3, MCTP1, FAM227B, PLK3, RNF144B, DNAH6, CASZ1, GALNT14, ITPR1, LMO7, GARIN2, ZNF827, CTNNA2, DAB2IP, CDK8, ENAM, UBASH3B, ABCC6, SMAD3, IRF2BP2, RAB3C, ANO2, MAP4K4, USH2A, SLC6A3,
SUSD5, COL25A1, GATA2, PRICKLE1, KIF1A, FADS2, NOL8, PHACTR1, KIAA1671, CAPSL, RBMS3, NCOR2, DSE, P3H2, TOGARAM1, NSF, FHIT, SLC9C2, PTPRG, RERE, HMCN2, VIT, PEX5L, RHD, CLCN6,
ITGAM, KCNIP1, SECTM1, TMEM248, ZBTB7C, MYLK, SCFD2, CENPP, ZNF407, DYSF, BICC1, EGFLAM, EIF2B3, ARHGAP8, GDF3, KCNQ1, FADS1, FMN2, SPON1, GRID2, AGBL1, SPAG16, ADGRA3, ELAVL2, NAALADL2,
FSTL5, ABLIM2, HERC2, FSTL4, CLSTN2, EIF2S1, TAFA5, PELI2, VTI1A, CCSER1, CAMTA1, NRDC, CACNA1C, CFAP43, NEGR1, EPHB2, DENND4B, PTPRS, SLC8B1, PTPRK, PTCH2, TMEM87A, TSPAN15, TMEM258, HTT,
BRD1, HDAC4, TNIK, MYRF, NMRAL2P, CEP112, LOC339166, MTUS2, AP1S3, CLASP2, ARHGEF3, SFMBT2, MAST4, OSBPL5, RERG, GATAD2B, MIS18BP1, TNFSF10, ZFPM2, ECM2, RGS7, SLC39A1, PLPP3, PLEKHH2, LNX1,
FRY, UNC13C, DSCAM, NAV2, WDR72, TTC4, BTNL8, DMPK, CDH12, PLD5, MRPL47, SMAD7, ANK1, SERINC5, ST8SIA6, SEMA5A, SLC24A3, TMEM183A, SPIDR, SCLT1, UST, SEZ6, GALNT13, CDH4, SLX4IP,
MYO3B, ERN2, LINC00687, ROBO4, RANBP1, PLA2G4C, RAD21, ICAM5, NOX4, DLGAP1, RALYL, ZNRF1, NPHS2, ARHGAP10, PDCL2, CHD2, SDK1, FCHSD1, SH2D4B, ACER1, APAF1, IKBIP, RAB30, IL18, GRIN3A,
ABCA8, POU6F1, ZFYVE1, TGFBR3, SLC2A5, BLOC1S5-TXNDC5, PDE11A, TCF3, LRCH1, ABCB5, CPM, CACHD1, MRO, GPAT3, RPTOR, STYK1, BABAM2, TMEM167A, GARNL3, PALLD, SLC35D4, TLL1, GBP3, TEAD1, ALK,
HS6ST3, ADAM23, ZFAT, RNF141, NFIA, TACC2, UBE2S, OPRD1, BMP6, E2F5, PDE4D, FASTKD4, CDKAL1, DOCK1, MBD5, LRRCC1, SCOC, SMAGP, KIAA0825, RGS5, RPSAP52, MED12L, SCN9A, AUTS2, CAP2,
MAPK4, FGF5, GPN1, CUL5, CS, SFXN1, DACH2, FMNL2, SND1, LOC145845, VWF, RNF103-CHMP3, R3HDM1, ADAMTS9, IL1RAPL1, MLLT3
